Disease: Wiedemann-Steiner syndrome
Species: Homo sapiens
Database: Orphanet rare diseases and associated genes
Description: A rare, genetic multiple congenital anomalies/dysmorphic syndrome characterized by short stature, hypertrichosis (most commonly of the back or elbow regions), facial dysmorphism, behavioral problems, developmental delay and, most commonly, mild to moderate intellectual disability.
Identifier: ORPHA:319182
Parent terms: is a Multiple congenital anomalies/dysmorphic syndrome-intellectual disability; is a Genetic multiple congenital anomalies/dysmorphic syndrome-intellectual disability

Associated genes (1):
- KMT2A (lysine methyltransferase 2A): disease-causing germline mutation(s), PMID:22795537
